# tomacula

Organism: Mus musculus
Source: Mouse Genome Informatics, Mammalian Phenotype annotations of single-gene genotypes

focal myelin swellings due to redundant folding of myelin sheaths; often sausage-shaped and excessively folded

Genes whose perturbation gives this phenotype (5):
- Cnp (2',3'-cyclic nucleotide 3' phosphodiesterase): Cnp<tm1(cre)Kan>/Cnp<tm1(cre)Kan> PMID:27504968
- Dhtkd1 (dehydrogenase E1 and transketolase domain containing 1): Dhtkd1<tm1Mmgu>/Dhtkd1<tm1Mmgu> PMID:32169121; Dhtkd1<tm1Mmgu>/Dhtkd1<+> PMID:32169121
- Mag (myelin-associated glycoprotein): Mag<tm1Mtg>/Mag<tm1Mtg> PMID:27504968
- Plp1 (proteolipid protein (myelin) 1): Plp1<tm1Kan>/Y PMID:27504968
- Septin8 (septin 8): Septin8<tm1d(EUCOMM)Wtsi>/Septin8<tm1d(EUCOMM)Wtsi> PMID:27504968

Identifier: MP:0012674
Parent terms: is a abnormal myelin sheath morphology
